CDKN2B-AS1
Homo sapiens, Enrichr library lncHUB lncRNA Co-Expression

Set type: genes whose expression correlates most with the named gene across public RNA-seq samples
Resource: https://amp.pharm.mssm.edu/lnchub/

Genes (100):
ZNF575 IL10RB PPP1R14D NXPE1 NXPE4 BCL2L15 MEP1A ANKRD40CL ETHE1 BEST2 SLC67A1-AS TMEM238L SLC51B BEST4 COXFA4L3 HTR4 INSL5 KRT20 LRRC19 CA1 SDCBP2 REP15 FAM3D PRELID2 PRR5L
TRIM40 ENAM JCHAIN OTOP2 SULT1B1 CDKN2A GPA33 C3orf85 TMIGD1 TMEM253 MYO1A NKX2-3 UGT2B17 PIGZ ST6GALNAC1 SLC26A2 CHP2 MEP1B CEACAM1 PHGR1 GSKIP CHST5 HHLA2 SQOR PLAC8
DHRS11 MIER3 CLCA4 CLDN23 FXYD3 LGALS3 BTNL8 FABP1 TRPM6 CASP5 ISX PTPRH B3GNT8 CDHR5 B3GNT7 GUCA2A LYPD8 LRRC66 C11orf86 LGALS4 TMEM54 MS4A12 CDKN2B CNNM4 NAALADL1
TMEM236 ZG16 GUCA2B GGT6 CASP7 CA7 PLS1 MISP B3GALT5 TUBAL3 ADAMDEC1 CA4 GNA11 NEURL1B FABP2 CEACAM7 SLC26A3 BTNL3 CLCN2 PHLPP2 C9orf40 MOGAT2 TDP2 ADTRP AQP8
